cytoplasm to vacuole targeting by the NVT pathway
Aspergillus nidulans FGSC A4, Gene Ontology annotations

A pathway targeting soluble cytosolic proteins to the vacuole lumen. It uses a selective autophagy receptor protein Nbr1, which is an ortholog of mammalian NBR1, and is remotely related to S. cerevisiae Cvt pathway receptor protein Atg19. Similar to the Cvt pathway, the cargos transported by this pathway are hydrolases, which presumably contribute to the hydrolytic activities in the vacuole lumen. Different from the Cvt pathway, this pathway does not require the macroautophagy machinery, but instead relies on the ESCRT machinery for cargo sequestration. This pathway is observed in the fission yeast S. pombe.

Identifier: GO:0120113
Synonyms: protein localization by the Nbr1-mediated vacuolar targeting pathway
Parent terms: is a protein targeting to vacuole
Aspect: biological process
Evidence codes: IEA electronic annotation

Genes annotated directly (2):
- AN5812: involved in, IEA
- ANIA_03003 (putative endosome-associated ubiquitin isopeptidase (AmsH)): involved in, IEA
